Organism: Homo sapiens
Source: Harmonizome dataset HPO Gene-Disease Associations
Set type: phenotype
Association: gene-phenotype associations by mapping disease genes to disease phenotypes
Measurement: association by data aggregation

Genes (9):
ESCO2, DHCR7, RECQL4, OFD1, ASXL1, MGAT2, GLI3, GNAQ, SETBP1

Gene set: facial hemangioma
Hemangioma, a benign tumor of the vascular endothelial cells, occurring in the face. (Human Phenotype Ontology, HP_0000329)
Link: http://compbio.charite.de/hpoweb/showterm?id=HP:0000329
